Organism: Homo sapiens
Source: ChEA3, Enrichr query co-occurrence library
Content: the 300 genes that most often appear with the factor in gene lists submitted for enrichment analysis

Co-occurring genes (299):
ZNF708, NCOA3, ZNF493, ZNF43, ZNF91, LCOR, EGR1, ZNF430, ZNF100, ZNF714, ZNF107, ZNF675, PDPK1, ZNF680, AURKB, ZNF254, ZNF138, ZNF85, HOOK3, FEM1C, ZNF253, ZNF273, ZNF429, ZNF737, ZNF678,
BHLHE40, ZNF117, ZNF121, ZNF141, ZNF738, HOOK2, FZD9, BAZ2B, ZNF682, DMTF1, NFAT5, ZNF83, ARHGAP42, ZNF93, ZNF92, ATAD5, SLC39A10, MDM4, NUFIP2, LRIG1, PIGU, HOOK1, ZNF264, CCNT2, CHEK2,
PHF3, INSL6, TNRC6B, PAG1, MBTD1, HHAT, IGF1R, ZNF33B, TET1, ZNF626, CD2AP, PHIP, ZNF426, JMJD1C, RICTOR, ZNF529, EFNA2, MGAT4A, TET2, MTF2, POLR1G, ATM, ZNF160, ZNF681, HELLS,
ZNF33A, ZNF506, CHD9, MDM2, SRCAP, ATOSA, ZNF845, HNRNPU, RESF1, ZNF813, PRKCSH, ZNF84, ZNF776, APOL6, ZNF566, ZNF721, PPP1R9A, COLEC11, MELTF, FGFR1, TMPO, PMAIP1, PTBP2, UBN2, ADM,
TFDP2, PTAR1, ZNF302, DDR2, ALMS1, NKTR, ZNF397, RAB11FIP1, TXNIP, CHD7, ARRDC3, ENPP4, BRWD3, KLHL24, ZNF486, GNPDA1, PRP4K, ZNF644, CENPF, POLR1B, MBNL1, CDK6, PKN1, REL, ANKRD12,
ZEB1, ZNF791, TRIM33, ACVR2B, JMY, ARID2, SENP7, SMIM29, FAM135A, DBT, PNISR, NPAT, REV3L, SOX4, NIPBL, SMG1, PIK3C2A, RFX7, TAOK1, FAM169A, ABCB1, ZNF420, N4BP2, HSPA4L, PXDN,
CHD1, MIS18BP1, ZNF320, INO80D, ATRX, GOLGB1, ZNF519, SYNE2, CREB1, ZNF292, FGD4, CFLAR, PDE7A, PHC3, CADPS2, CPEB4, SLC38A2, ZBTB20, MSH2, ZNF195, ZNF28, JARID2, CHD6, ARID5B, LPP,
BRWD1, ZNF567, ZNF611, KLF12, TMT1A, ZMYM2, EEA1, BPTF, WSB1, TP53INP1, DHX15, YOD1, SMC4, AKAP9, ZNF638, IL6ST, KIF20B, ZNF518A, NFIB, ZNF260, TOP2A, PUS7L, UBXN7, ZNF451, ZNF281,
SAMD9, SLC38A1, FNBP1L, TRAF3, HNRNPA2B1, ATAD2B, ARID4A, SATB1, ZNF345, HYCC2, QSER1, USP8, PTBP3, ITPR2, ZNF616, SERPINB8, BCLAF1, VPS13A, ABLIM1, PLXDC2, STRBP, PLEKHA5, BMAL2, SESN3, FOS,
CXADR, ZNF765, SGK3, ZC3H6, VSIG2, AAK1, ARRDC4, SUZ12, DDX17, ZNF90, IFI44L, ZNF101, FOXN2, LRIG2, N4BP2L2, DLEC1, XRN1, ZNF507, ZNF267, ZNF440, IQGAP2, NFIA, MACF1, KMT2C, CEP135,
TGFBR3, MYO5C, SP4, RBM25, ZNF417, ENAH, ARL5B, THBS1, SLC2A3, WNK1, ATF7IP, PGM2L1, PCDHB16, MINDY2, PNN, BBX, SLC5A3, ZBTB44, DTL, GCA, PKN2, CENPE, PLAG1, GRK3, FGD6,
BCL11A, GJD3, DICER1, CELSR1, DST, MYSM1, XRCC2, XIAP, LUC7L3, AHR, DCAF16, ZNF587, CREBRF, RALGPS2, NBEA, PHACTR4, ZFP14, SIRT1, PELI1, SLC4A7, AGO2, ADD3, ZNF594, ASPM

Transcription factor: ZNF431 (zinc finger protein 431)
